# DOID:3394

Organism: Homo sapiens
Source: DISEASES (Jensen lab), experiments channel; confidence from 1 to 5

Genes annotated directly: confidence 2, TIGA (4):
CST9, CST9L, CST3, CST4

Identifier: DOID:3394
